microRNA family: miR-1298-5p
Species: Mus musculus
Database: TargetScan Mouse
Method: predicted from conserved seed matches in 3' UTRs; 8mer sites are usually the strongest, then 7mer-m8 and 7mer-A1

Predicted targets whose best site is 7mer-1a (106):
- 2510009E07Rik (RIKEN cDNA 2510009E07 gene)
- 9030612E09Rik (RIKEN cDNA 9030612E09 gene)
- Abi2 (abl interactor 2)
- Agfg1 (ArfGAP with FG repeats 1)
- Akap10 (A kinase anchor protein 10)
- Apc (APC, WNT signaling pathway regulator)
- Arhgap20 (Rho GTPase activating protein 20)
- Atg2b (autophagy related 2B)
- B3galt1 (UDP-Gal:betaGlcNAc beta 1,3-galactosyltransferase, polypeptide 1)
- Baz1a (bromodomain adjacent to zinc finger domain 1A)
- Bbc3 (BCL2 binding component 3)
- Bclaf1 (BCL2-associated transcription factor 1)
- Bmp7 (bone morphogenetic protein 7)
- C1qb (complement component 1, q subcomponent, beta polypeptide)
- Caps2 (calcyphosphine 2)
- Ccnt2 (cyclin T2)
- Cep15 (centrosomal protein 15)
- Cers6 (ceramide synthase 6)
- Chic1 (cysteine-rich hydrophobic domain 1)
- Cntnap2 (contactin associated protein-like 2)
- Col8a2 (collagen, type VIII, alpha 2)
- Cox17 (cytochrome c oxidase assembly protein 17, copper chaperone)
- Cst6 (cystatin E/M)
- Cybb (cytochrome b-245, beta polypeptide)
- Cyp51 (cytochrome P450, family 51)
- Dcc (DCC netrin 1 receptor)
- Dhx15 (DEAH-box helicase 15)
- Drosha (drosha, ribonuclease type III)
- Edem3 (ER degradation enhancer, mannosidase alpha-like 3)
- Eif4enif1 (eukaryotic translation initiation factor 4E nuclear import factor 1)
- Elavl1 (ELAV like RNA binding protein 1)
- Erbb4 (erb-b2 receptor tyrosine kinase 4)
- Fam81a (family with sequence similarity 81, member A)
- Fbxo3 (F-box protein 3)
- Fbxo42 (F-box protein 42)
- Foxk2 (forkhead box K2)
- Fxr1 (FMR1 autosomal homolog 1)
- Gabrb3 (GABRB3, gamma-aminobutyric acid type A receptor subunit beta 3)
- Gm43517
- Gpr45 (G protein-coupled receptor 45)
- Gskip (GSK3B interacting protein)
- Hapstr1 (HUWE1 associated protein modifying stress responses)
- Hoxa10 (homeobox A10)
- Igdcc3 (immunoglobulin superfamily, DCC subclass, member 3)
- Ipmk (inositol polyphosphate multikinase)
- Irs1 (insulin receptor substrate 1)
- Itga1 (integrin alpha 1)
- Itga6 (integrin alpha 6)
- Itgb1bp1 (integrin beta 1 binding protein 1)
- Klf12 (Kruppel-like transcription factor 12)
- Kmt5b (lysine methyltransferase 5B)
- Lpp (LIM domain containing preferred translocation partner in lipoma)
- Lrrfip2 (leucine rich repeat (in FLII) interacting protein 2)
- Lsm11 (U7 snRNP-specific Sm-like protein LSM11)
- Macir (macrophage immunometabolism regulator)
- Mars2 (methionine-tRNA synthetase 2 (mitochondrial))
- Masp2 (MBL associated serine protease 2)
- Mep1a (meprin 1 alpha)
- Mlec (malectin)
- Mtcl1 (microtubule crosslinking factor 1)
- Naa15 (N(alpha)-acetyltransferase 15, NatA auxiliary subunit)
- Osbpl6 (oxysterol binding protein-like 6)
- Otp (orthopedia homeobox)
- Otud1 (OTU domain containing 1)
- Pacc1 (proton activated chloride channel 1)
- Pde4d (phosphodiesterase 4D, cAMP specific)
- Pik3cb (phosphatidylinositol-4,5-bisphosphate 3-kinase catalytic subunit beta)
- Pla2g12b (phospholipase A2, group XIIB)
- Ppp2r2c (protein phosphatase 2, regulatory subunit B, gamma)
- Prdm4 (PR domain containing 4)
- Psmb11 (proteasome (prosome, macropain) subunit, beta type, 11)
- Pten (phosphatase and tensin homolog)
- Rab11fip1 (RAB11 family interacting protein 1 (class I))
- Rab3il1 (RAB3A interacting protein (rabin3)-like 1)
- Rbm26 (RNA binding motif protein 26)
- Rc3h1 (RING CCCH (C3H) domains 1)
- Rnf20 (ring finger protein 20)
- Rtl10
- Secisbp2l (SECIS binding protein 2-like)
- Selenoi (selenoprotein I)
- Septin12 (septin 12)
- Serpinf2 (serine (or cysteine) peptidase inhibitor, clade F, member 2)
- Setd7 (SET domain containing (lysine methyltransferase) 7)
- Sh2d4b (SH2 domain containing 4B)
- Skil (SKI-like proto-oncogene)
- Slc24a4 (solute carrier family 24 (sodium/potassium/calcium exchanger), member 4)
- Slc60a2a (solute carrier family 60 member 2A)
- Smndc1 (survival motor neuron domain containing 1)
- Smyd3 (SET and MYND domain containing 3)
- Socs6 (suppressor of cytokine signaling 6)
- Sorl1 (sortilin-related receptor, LDLR class A repeats-containing)
- St7l (suppression of tumorigenicity 7-like)
- Stam (signal transducing adaptor molecule (SH3 domain and ITAM motif) 1)
- Sugt1 (SGT1, suppressor of G2 allele of SKP1 (S. cerevisiae))
- Taf1d (TATA-box binding protein associated factor, RNA polymerase I, D)
- Tgfa (transforming growth factor alpha)
- Timm8a1 (translocase of inner mitochondrial membrane 8A1)
- Ube2n (ubiquitin-conjugating enzyme E2N)
- Ulk4 (unc-51-like kinase 4)
- Usp7 (ubiquitin specific peptidase 7)
- Vldlr (very low density lipoprotein receptor)
- Vmp1 (vacuole membrane protein 1)
- Wdr41 (WD repeat domain 41)
- Zcchc14 (zinc finger, CCHC domain containing 14)
- Zfhx2 (zinc finger homeobox 2)
- Zfp704 (zinc finger protein 704)

Predicted targets whose best site is 7mer-m8 (5):
Med6, Inhbb, Immt, Lin28a, Mnt

Predicted targets whose best site is 8mer (10):
Atp2b2, Cbx6, Flrt1, Gnaq, Gnaz, Lrrtm3, Nacc1, Plet1, Skap2, Slc11a1
